phosphatidylcholine catabolic process
Homo sapiens, Harmonizome dataset GO Biological Process Annotations 2023

The chemical reactions and pathways resulting in the breakdown of phosphatidylcholines, any of a class of glycerophospholipids in which the phosphatidyl group is esterified to the hydroxyl group of choline. (Gene Ontology, GO_0034638)

Link: http://amigo.geneontology.org/amigo/term/GO_0034638
Set type: biological process
Association: gene-biological process associations from curated gene annotations
Measurement: association by literature curation

Genes (10):
- ENPP2 (ectonucleotide pyrophosphatase/phosphodiesterase 2)
- LIPC (lipase C, hepatic type)
- PLA2G10 (phospholipase A2 group X)
- PLA2G15 (phospholipase A2 group XV)
- PLA2G4A (phospholipase A2 group IVA)
- PLA2G5 (phospholipase A2 group V)
- PLA2G6 (phospholipase A2 group VI)
- PLA2G7 (phospholipase A2 group VII)
- PNLIPRP2 (pancreatic lipase related protein 2 (gene/pseudogene))
- PNPLA8 (patatin like domain 8, phospholipase A2)
